# regulation of receptor-mediated endocytosis

Organism: Drosophila melanogaster
Source: Gene Ontology annotations
Aspect: biological process
Evidence codes: IBA biological aspect of ancestor

Any process that modulates the frequency, rate or extent of receptor mediated endocytosis, the uptake of external materials by cells, utilizing receptors to ensure specificity of transport.

Genes annotated directly (2):
- CG15118 (uncharacterized protein): involved in, IBA
- CG8507 (uncharacterized protein): involved in, IBA

Further genes annotated to more specific terms (27):
aux, drk, lap, spri, mim, norpA, Gprk2, PICK1, inaC, Pkc53E, BicD, krz, spartin, siz, Cortactin, dally, Nak, Nedd4, Uvrag, Cad99C, Smurf, cindr, Graf, comm, PIP4K,
Cbl, Flo1

Identifier: GO:0048259
Synonyms: regulation of receptor mediated endocytosis
Parent terms: is a regulation of endocytosis; is a regulation of vesicle-mediated transport
Regulates: regulates receptor-mediated endocytosis
Child terms with annotated genes: regulation of receptor internalization (9); positive regulation of receptor-mediated endocytosis (20); negative regulation of receptor-mediated endocytosis (4); regulation of clathrin-dependent endocytosis (9)
